CP7
Caenorhabditis elegans, WormBase anatomy annotations

Male specific motor neuron in ventral cord

Identifier: WBbt:0004889
Parent terms: is a CP neuron

Genes expressed here (3):
- tph-1 (Biopterin-dependent aromatic amino acid hydroxylase family profile domain-containing protein): WBPaper00060815
- bnc-1 (Basonuclin zinc finger protein homolog): WBPaper00050590; WBPaper00051453
- pdf-1 (Pigment dispersing factor homolog pdf-1): WBPaper00041718
